Organism: Rattus norvegicus
Source: Rat Genome Database disease ontology annotations
Evidence codes: ISO sequence orthology

Genes annotated directly (1):
- Scn3a (sodium voltage-gated channel alpha subunit 3): ISO from CTD PMID:18242854

Disease: complex partial epilepsy
A disorder characterized by recurrent partial seizures marked by impairment of cognition. During the seizure the individual may experience a wide variety of psychic phenomenon including formed hallucinations, illusions, deja vu, intense emotional feelings, confusion, and spatial disorientation. Focal motor activity, sensory alterations and AUTOMATISM may also occur. Complex partial seizures often originate from foci in one or both temporal lobes. The etiology may be idiopathic (cryptogenic partial complex epilepsy) or occur as a secondary manifestation of a focal cortical lesion (symptomatic partial complex epilepsy). (From Adams et al., Principles of Neurology, 6th ed, pp317-8)
Identifier: DOID:12382
Synonyms: complex partial epileptic seizure; complex partial seizure disorder; cryptogenic partial complex epilepsy; Disorder, Complex Partial Seizures; Psychic Equivalent Epilepsy; psychomotor epilepsy
Parent terms: is a focal epilepsy
